sa2
Homo sapiens, Harmonizome dataset GeneRIF Biological Term Annotations

Set type: biological term
Association: gene-biological term associations from literature-supported statements describing functions of genes
Measurement: association by literature curation

Genes (7):
- IL6 (interleukin 6)
- PLK1 (polo like kinase 1)
- STAG2 (STAG2 cohesin complex component)
- CTCF (CCCTC-binding factor)
- CST2 (cystatin SA)
- CDCA5 (cell division cycle associated 5)
- RAD21 (RAD21 cohesin complex component)
